Organism: Homo sapiens
Source: Enrichr library PFOCR Pathways 2023
Set type: genes read from a pathway figure of a published paper
Resource: https://pfocr.wikipathways.org/

Genes (11):
- APC (APC regulator of Wnt signaling pathway)
- APP (amyloid beta precursor protein)
- DAB1 (DAB adaptor protein 1)
- DISC1 (DISC1 scaffold protein)
- ERBB2 (erb-b2 receptor tyrosine kinase 2)
- ERBB3 (erb-b2 receptor tyrosine kinase 3)
- GSK3B (glycogen synthase kinase 3 beta)
- NRG1 (neuregulin 1)
- TF (transferrin)
- TRF
- VLDLR (very low density lipoprotein receptor)

Gene set: PMC3954825 F2
Study: PMC3954825
